Glaucoma chattoni: curated Gene Ontology annotations
Source: UniProt-GOA
Evidence codes: ISS sequence or structural similarity

phosphoglycerate kinase activity (molecular function, GO:0004618)
- PGK (Phosphoglycerate kinase): enables, ISS
